Disease: CTNNA1-related diffuse gastric and lobular breast cancer syndrome
Species: Homo sapiens
Database: GenCC gene-disease validity submissions
Identifier: MONDO:0100256

Genes (1):
- CTNNA1 (catenin alpha 1): definitive (autosomal dominant, ClinGen) PMID:2349235 PMID:2788574
